protein import into nucleus (GO:0006606)
Drosophila melanogaster, FlyEnrichr library GO Biological Process GeneRIF

Set type: genes linked to the term through PubMed papers that mention both

Genes (15):
- Kap-alpha1 (karyopherin alpha1)
- aub (aubergine)
- Lpin (Lipin)
- AGO3 (Argonaute 3)
- tim (timeless)
- polo (polo)
- Rel (Relish)
- yki (yorkie)
- tor (torso)
- sbr (small bristles)
- dl (dorsal)
- schlank (schlank)
- hpo (hippo)
- Tg (Transglutaminase)
- msk (moleskin)
